GO term: cell migration in diencephalon
Species: Homo sapiens
Database: Gene Ontology annotations
Description: The orderly movement of a cell that will reside in the diencephalon.
Identifier: GO:0061381
Parent terms: is a forebrain cell migration; part of diencephalon development
Aspect: biological process
Evidence codes: IEA electronic annotation; ISS sequence or structural similarity

Genes annotated directly (1):
- FOXB1 (forkhead box B1): involved in, ISS; IEA
